# cervix disease

Organism: Mus musculus
Source: Alliance of Genome Resources disease annotations
Evidence codes: IEA electronic annotation

An uterine disease that is located in the cervix.

Associated genes (59):
- Adam9 (ADAM metallopeptidase domain 9): marker via orthology, IEA based on ADAM9 (Hsa)
- Birc5 (baculoviral IAP repeat-containing 5): implicated via orthology, IEA based on BIRC5 (Hsa) | marker via orthology, IEA based on BIRC5 (Hsa)
- Ca9 (carbonic anhydrase 9): implicated via orthology, IEA based on CA9 (Hsa)
- Cadm1 (cell adhesion molecule 1): marker via orthology, IEA based on CADM1 (Hsa)
- Ccnd1 (cyclin D1): implicated via orthology, IEA based on CCND1 (Hsa)
- Ccne1 (cyclin E1): marker via orthology, IEA based on CCNE1 (Hsa)
- Ccng1 (cyclin G1): marker via orthology, IEA based on CCNG1 (Hsa)
- Cd44 (CD44 antigen): marker via orthology, IEA based on CD44 (Hsa)
- Cd46 (CD46 antigen, complement regulatory protein): marker via orthology, IEA based on CD46 (Hsa)
- Cdh1 (cadherin 1): implicated via orthology, IEA based on CDH1 (Hsa)
- Cdk2 (cyclin dependent kinase 2): marker via orthology, IEA based on CDK2 (Hsa)
- Cdk4 (cyclin dependent kinase 4): marker via orthology, IEA based on CDK4 (Hsa) | implicated via orthology, IEA based on CDK4 (Hsa)
- Cdkn1a (cyclin dependent kinase inhibitor 1A): marker via orthology, IEA based on CDKN1A (Hsa)
- Cdkn1b (cyclin dependent kinase inhibitor 1B): marker via orthology, IEA based on CDKN1B (Hsa)
- Cdkn2a (cyclin dependent kinase inhibitor 2A): marker via orthology, IEA based on CDKN2A (Hsa) | implicated via orthology, IEA based on CDKN2A (Hsa)
- Cdkn2b (cyclin dependent kinase inhibitor 2B): implicated via orthology, IEA based on CDKN2A (Hsa) | marker via orthology, IEA based on CDKN2A (Hsa); IEA based on CDKN2A (Hsa), CDKN2B (Hsa)
- Chek2 (checkpoint kinase 2): marker via orthology, IEA based on CHEK2 (Hsa)
- Ctnna1 (catenin alpha 1): marker via orthology, IEA based on CTNNA1 (Hsa)
- Ctnnb1 (catenin beta 1): marker via orthology, IEA based on CTNNB1 (Hsa)
- Dnmt1 (DNA methyltransferase 1): marker via orthology, IEA based on DNMT1 (Hsa)
- Dnmt3b (DNA methyltransferase 3B): marker via orthology, IEA based on DNMT3B (Hsa) | implicated via orthology, IEA based on DNMT3B (Hsa)
- Egfr (epidermal growth factor receptor): marker via orthology, IEA based on EGFR (Hsa)
- Erbb2 (erb-b2 receptor tyrosine kinase 2): marker via orthology, IEA based on ERBB2 (Hsa)
- Erbb3 (erb-b2 receptor tyrosine kinase 3): marker via orthology, IEA based on ERBB3 (Hsa)
- Erbb4 (erb-b2 receptor tyrosine kinase 4): marker via orthology, IEA based on ERBB4 (Hsa)
- Fancf (Fanconi anemia, complementation group F): implicated via orthology, IEA based on FANCF (Hsa)
- Fasl (Fas ligand): marker via orthology, IEA based on FASLG (Hsa)
- Fgfr2 (fibroblast growth factor receptor 2): marker via orthology, IEA based on FGFR2 (Hsa)
- Fgfr3 (fibroblast growth factor receptor 3): implicated via orthology, IEA based on FGFR3 (Hsa)
- Fhit (fragile histidine triad gene): implicated via orthology, IEA based on FHIT (Hsa)
- Flt1 (FMS-like tyrosine kinase 1): marker via orthology, IEA based on FLT1 (Hsa)
- H2-Eb1 (histocompatibility 2, class II antigen E beta): implicated via orthology, IEA based on HLA-DRB1 (Hsa)
- H2-Eb2 (histocompatibility 2, class II antigen E beta2): implicated via orthology, IEA based on HLA-DRB1 (Hsa)
- Hdac1 (histone deacetylase 1): marker via orthology, IEA based on HDAC1 (Hsa)
- Hdac2 (histone deacetylase 2): marker via orthology, IEA based on HDAC2 (Hsa)
- Hdac6 (histone deacetylase 6): marker via orthology, IEA based on HDAC6 (Hsa)
- Hras (Hras proto-oncogene, GTPase): marker via orthology, IEA based on HRAS (Hsa)
- Igfbp3 (insulin-like growth factor binding protein 3): marker via orthology, IEA based on IGFBP3 (Hsa)
- Kdr (kinase insert domain protein receptor): marker via orthology, IEA based on KDR (Hsa)
- Kras (Kras proto-oncogene, GTPase): implicated via orthology, IEA based on KRAS (Hsa)
- Mgp (matrix Gla protein): marker via orthology, IEA based on MGP (Hsa)
- Mlh1 (mutL homolog 1): marker via orthology, IEA based on MLH1 (Hsa)
- Mmp2 (matrix metallopeptidase 2): marker via orthology, IEA based on MMP2 (Hsa)
- Msh2 (mutS homolog 2): marker via orthology, IEA based on MSH2 (Hsa)
- Phb1 (prohibitin 1): marker via orthology, IEA based on PHB1 (Hsa)
- Pten (phosphatase and tensin homolog): marker via orthology, IEA based on PTEN (Hsa)
- Ptgs2 (prostaglandin-endoperoxide synthase 2): marker via orthology, IEA based on PTGS2 (Hsa)
- Rela (Rela proto-oncogene, NFKB subunit): marker via orthology, IEA based on RELA (Hsa)
- Skp2 (S-phase kinase-associated protein 2): marker via orthology, IEA based on SKP2 (Hsa) | implicated via orthology, IEA based on SKP2 (Hsa)
- St14 (suppression of tumorigenicity 14 (colon carcinoma)): marker via orthology, IEA based on ST14 (Hsa)
- Stat3 (signal transducer and activator of transcription 3): marker via orthology, IEA based on STAT3 (Hsa)
- Tert (telomerase reverse transcriptase): marker via orthology, IEA based on TERT (Hsa)
- Thrb (thyroid hormone receptor beta): implicated via orthology, IEA based on THRB (Hsa)
- Timp3 (tissue inhibitor of metalloproteinase 3): implicated via orthology, IEA based on TIMP3 (Hsa)
- Top2a (topoisomerase (DNA) II alpha): marker via orthology, IEA based on TOP2A (Hsa)
- Trp73 (transformation related protein 73): marker via orthology, IEA based on TP73 (Hsa)
- Tspan1 (tetraspanin 1): marker via orthology, IEA based on TSPAN1 (Hsa)
- Vegfa (vascular endothelial growth factor A): marker via orthology, IEA based on VEGFA (Hsa)
- Xiap (X-linked inhibitor of apoptosis): marker via orthology, IEA based on XIAP (Hsa)

Further genes annotated to more specific terms (178):
Igf1r, Prkn, Trp53, Mmp1b, Tlr3, Il4, Ccr4, Spag5, H2-D1, Ifna6, Ang, Rb1, Smad4, Cd274, Fosl1, Ctla4, Fgf7, Ifna4, Timp4, Tfrc, H2-M10.2, Kmt2a, Ndufs6, Cdc25c, Trp63,
Cdc25a, Ptgs1, Bcl2l1, Tap1, Dlg1, H2-M10.4, Kir3dl1, H2-L, Cd55, Map2k3, Sparc, Tk1, Ebag9, Ang3, H2-T23, Tlr9, H2-Ab1, Adar, Mmp1a, Birc2, H2-Q8, Casp3, Bsg, Ifna13, Fos,
H2-Q6, Il1b, Med4, Mir31, Il7, Nlrp3, Hnrnpc, H2-Q4, Il6, Sf3b4, Ccl20, Ifna16, Gstm3, Ccnd3, Tff1, Il1rl1, Smad2, Ifna1, Ifna15, Bak1, Tap2, Serpinf1, Cib1, Cd82, Tmbim6,
Cxcr4, Ifnab, H2-K1, Kmt2e, Tnfrsf10b, Cd55b, Gstm1, H2-M10.1, Mdc1, Mir152, Sos1, Pgm3, Mx2, Nlrp1b, Il21, Mmp13, Nras, Ang4, Mgmt, Mthfr, Pdpn, Rassf1, Ifna11, Cd9, Ifna14,
Gstt1, Cdk1, Mx1, Tnf, H2-Q2, Tlr8, Xrcc1, Ptpn11, Tlr7, Hoxb13, Smad3, Tnfrsf4, Bax, Bag1, Kdm3a, Foxp3, Tmc8, Myd88, Rhoh, Notch2, Insrr, Ccl22, H2-M3, Ifna12, Tnfsf4,
Apex1, Hspa8, H2-Q1, Srsf1, Tgfb1, Notch3, Kir3dl2, Ifna5, Ube3a, Ptk2, Ang2, Fanca, Zfhx3, Tlr2, Il12b, Timp2, Tlr4, Notch1, Erap1, H19, Ncr1, Spink1, Ifna7, Brip1, Csf1r,
Brca1, Tmc6, Nlrp1a, H2-Q7, Klrk1, Gstm2, Il10, Ptpn6, Insr, Il2, Map2k6, Gstm6, Mir20a, Ifna9, Ang5, Cdh13, Tsg101, Ang6, H2-Q10, Pdcd1, Bcl2, Tymp, Efemp2, Tnfrsf18, Stk11,
H2-M2, Ccnb1, Ifna2

Identifier: DOID:2253
Synonyms: cervix diseases; uterine cervical disease; uterine cervical diseases
Parent terms: is a uterine disease
Child terms with annotated genes: Uterine Cervical Neoplasms (219)
